# Diffuse cerebral sclerosis

Organism: Homo sapiens
Source: Human Phenotype Ontology gene annotations

Genes with this phenotype in their diseases (1):
- AIMP1 (aminoacyl tRNA synthetase complex interacting multifunctional protein 1): leukodystrophy, hypomyelinating, 3 (OMIM:260600)

Identifier: HP:0006918
Parent terms: is a Abnormal cerebral morphology
